Organism: Rattus norvegicus
Source: Gene Ontology annotations
Aspect: molecular function
Evidence codes: IBA biological aspect of ancestor; IDA direct assay; ISO sequence orthology; ISS sequence or structural similarity

Genes annotated directly (4):
- Ramp2: enables, ISO
- Ramp3: enables, ISO
- Ackr5: enables, IDA PMID:12060856
- Calcrl: enables, IBA; ISO

Complexes and other annotated entities (1):
- Adrenomedullin receptor AM2 complex: enables, ISS

GO term: adrenomedullin receptor activity
Combining with adrenomedullin to initiate a change in cell activity.
Identifier: GO:0001605
Parent terms: is a calcitonin family receptor activity
